absent chorion
Mus musculus, Mouse Genome Informatics, Mammalian Phenotype annotations of single-gene genotypes

absence of the outermost extraembryonic membrane

Identifier: MP:0009593
Synonyms: absent membrana serosa
Parent terms: is a abnormal chorion morphology

Genes whose perturbation gives this phenotype (18):
- Acvr1 (activin A receptor, type 1): Acvr1<tm1Enl>/Acvr1<tm1Enl> PMID:10226013
- Bptf (bromodomain PHD finger transcription factor): Bptf<Gt(A012C04)Wrst>/Bptf<Gt(A012C04)Wrst> PMID:18794365
- Cubn (cubilin): Cubn<tm1Sarg>/Cubn<tm1Sarg> PMID:16787536
- Dab2 (disabled 2, mitogen-responsive phosphoprotein): Dab2<tm1.1Cpr>/Dab2<tm1.1Cpr> PMID:11927540
- Elf5 (E74-like factor 5): Elf5<tm1Plp>/Elf5<tm1Plp> PMID:15829518
- Esrrb (estrogen related receptor, beta): Esrrb<tm1Vgi>/Esrrb<tm1Vgi> PMID:9285590
- Gnpnat1 (glucosamine-phosphate N-acetyltransferase 1): Gnpnat1<tm1Mak>/Gnpnat1<tm1Mak> PMID:11013212
- Hnf4a (hepatic nuclear factor 4, alpha): Hnf4a<tm1Dnl>/Hnf4a<tm1Dnl> PMID:7958910
- Hsd17b12 (hydroxysteroid (17-beta) dehydrogenase 12): Hsd17b12<Gt(A030E06)Wrst>/Hsd17b12<Gt(A030E06)Wrst> PMID:20130115
- Hsp90b1 (heat shock protein 90, beta (Grp94), member 1): Hsp90b1<tm1Yarg>/Hsp90b1<tm1Yarg> PMID:17634284
- Lin9 (lin-9 DREAM MuvB core complex component): Lin9<Gt(RRI306)Byg>/Lin9<Gt(RRI306)Byg> PMID:20404087
- Mtch2 (mitochondrial carrier 2): Mtch2<tm1Atgr>/Mtch2<tm1Atgr> PMID:20436477
- Nhlrc2 (NHL repeat containing 2): Nhlrc2<tm1a(KOMP)Wtsi>/Nhlrc2<tm1a(KOMP)Wtsi> PMID:35258166
- Rbm14 (RNA binding motif protein 14): Rbm14<em1Wli>/Rbm14<em1Wli> PMID:31794640
- Smad2 (SMAD family member 2): Smad2<tm1Cxd>/Smad2<tm1Cxd> PMID:9689088
- Snai1 (snail family zinc finger 1): Snai1<tm1Grid>/Snai1<tm1Grid> PMID:11689706
- Taf13 (TATA-box binding protein associated factor 13): Taf13<em1(IMPC)J>/Taf13<em1(IMPC)J> PMID:38593904
- Wnt3 (WNT family member 3): Wnt3<tm1Brd>/Wnt3<tm1Brd> PMID:10431240
